Organism: Homo sapiens
Source: miEAA, GO Annotations indirect mature

microRNAs (37):
- hsa-miR-6868-5p
- hsa-miR-4423-3p
- hsa-miR-4799-3p
- hsa-miR-10b-5p
- hsa-miR-548h-3p
- hsa-miR-4642
- hsa-miR-4755-5p
- hsa-miR-2682-5p
- hsa-miR-5588-5p
- hsa-miR-623
- hsa-miR-548ac
- hsa-miR-670-5p
- hsa-miR-34b-5p
- hsa-miR-548bb-3p
- hsa-miR-211-5p
- hsa-miR-548d-3p
- hsa-miR-940
- hsa-miR-642b-5p
- hsa-miR-449c-5p
- hsa-miR-204-5p
- hsa-miR-6808-5p
- hsa-miR-3148
- hsa-miR-5006-3p
- hsa-miR-548z
- hsa-miR-6893-5p
- hsa-miR-5088-3p
- hsa-miR-3126-3p
- hsa-miR-1910-3p
- hsa-miR-548as-3p
- hsa-miR-6511a-5p
- hsa-miR-3128
- hsa-miR-6734-3p
- hsa-miR-873-5p
- hsa-let-7b-5p
- hsa-miR-124-3p
- hsa-miR-6752-3p
- hsa-miR-4720-5p

microRNA set: H3K9me3 modified histone binding (GO:0062072)
